Gene list: pentosyltransferase activity
Species: Homo sapiens
Database: Harmonizome dataset GO Molecular Function Annotations 2023
Description: Catalysis of the transfer of a pentosyl group from one compound (donor) to another (acceptor). (Gene Ontology, GO_0016763)
Link: http://amigo.geneontology.org/amigo/term/GO:0016763
Set type: molecular function
Association: gene-molecular function associations from curated gene annotations
Measurement: association by literature curation

Genes (40):
- ART1 (ADP-ribosyltransferase 1)
- ART3 (ADP-ribosyltransferase 3 (inactive))
- ART4 (ADP-ribosyltransferase 4 (inactive) (Dombrock blood group))
- ART5 (ADP-ribosyltransferase 5)
- LACC1 (laccase domain multifunctional purine nucleosidase 1)
- LARGE1 (LARGE xylosyl- and glucuronyltransferase 1)
- LARGE2 (LARGE xylosyl- and glucuronyltransferase 2)
- NAMPT (nicotinamide phosphoribosyltransferase)
- PARP1 (poly(ADP-ribose) polymerase 1)
- PARP10 (poly(ADP-ribose) polymerase family member 10)
- PARP11 (poly(ADP-ribose) polymerase family member 11)
- PARP12 (poly(ADP-ribose) polymerase family member 12)
- PARP14 (poly(ADP-ribose) polymerase family member 14)
- PARP15 (poly(ADP-ribose) polymerase family member 15)
- PARP16 (poly(ADP-ribose) polymerase family member 16)
- PARP2 (poly(ADP-ribose) polymerase 2)
- PARP3 (poly(ADP-ribose) polymerase family member 3)
- PARP4 (poly(ADP-ribose) polymerase family member 4)
- PARP6 (poly(ADP-ribose) polymerase family member 6)
- PARP8 (poly(ADP-ribose) polymerase family member 8)
- PARP9 (poly(ADP-ribose) polymerase family member 9)
- PNP (purine nucleoside phosphorylase)
- PPAT (phosphoribosyl pyrophosphate amidotransferase)
- QPRT (quinolinate phosphoribosyltransferase)
- QTRT1 (queuine tRNA-ribosyltransferase catalytic subunit 1)
- QTRT2 (queuine tRNA-ribosyltransferase accessory subunit 2)
- SIRT1 (sirtuin 1)
- SIRT2 (sirtuin 2)
- SIRT3 (sirtuin 3)
- SIRT4 (sirtuin 4)
- SIRT5 (sirtuin 5)
- SIRT6 (sirtuin 6)
- TIPARP (TCDD inducible poly(ADP-ribose) polymerase)
- TNKS (tankyrase)
- TNKS2 (tankyrase 2)
- TYMP (thymidine phosphorylase)
- UMPS (uridine monophosphate synthetase)
- UPP1 (uridine phosphorylase 1)
- UPP2 (uridine phosphorylase 2)
- ZC3HAV1 (zinc finger CCCH-type containing, antiviral 1)
